Set: GOBP_SYMBIONT_MEDIATED_PERTURBATION_OF_HOST_CELLULAR_PROCESS
Species: Mus musculus
Database: MSigDB 2026.2.Mm, GO biological process
Description: symbiont-mediated perturbation of host cellular process
Exact source: GO:0044068

Members (5):
- Bad (BCL2-associated agonist of cell death)
- Bcl2l11 (BCL2 like 11)
- Fbln1 (fibulin 1)
- Frk (fyn-related kinase)
- Ppara (peroxisome proliferator activated receptor alpha)
